Organism: Homo sapiens
Source: Harmonizome dataset Pathway Commons Protein-Protein Interactions
Set type: interacting protein
Association: protein-protein associations from low-throughput or high-throughput protein-protein interaction data
Measurement: association by data aggregation

Genes (458):
H2BC13 RPS5 HSP90AA2P HSD17B10 SNRPE UBA52 HSPA9 HSPA6 F7 ALB EIF5A2 TAF15 SDHA RPL31 RPL22 MYBBP1A STBD1 CTSG RPL10A ATP5MG RAB7A AMPD1 PCBP2 HSPA8 GSN
NCOA7 S100A8 KEAP1 ARF1 KRT9 PWP1 PGAM2 SUPT16H HNRNPA3 APOBEC3B RAB39A SNRPC U2AF2 CCT4 CIRBP LGALS3BP ATG7 KRT3 PABPN1 ANXA4 NUP88 GPC6 PLS3 EPDR1 MTHFD1
DSP PSMA6 HNRNPL PPIA IPO5 DDX1 NUP210 DGAT2L7P CFL1 TMEM160 KRT82 GABARAP RAB15 CARM1 RSL1D1 DAZAP1 RPS17 NUDT1 DCD PFN1 PRPH NSMAF CTSD DHX9 IGF2BP1
SEC24C IGKV1-5 SERBP1 HNRNPM MATR3 KRT2 EEF1B2 ANXA1 DDX5 EEF1A1 PRPF19 BRIX1 PFN2 CAPZB EEF2 DHX30 HNRNPU AHNAK NAP1L1 DHX15 SLC25A3 RPL11 SRSF7 ALDH9A1 PRRC2C
H2AC4 NIPSNAP1 SEC24A GYG1 SFN HSPA7 HSPB1 TRA2A TXN PLEC AGO1 RPL27 RCC2 S100A9 TFG RPL3 DDOST CAT NXF1 FAM91A1 IMPDH2 RPS2 ACTA2 ELAVL1 EEF1A2
RPL10L RPLP1 PRTN3 XRN2 PIP ATG3 SPTBN1 SNRPD3 YTHDC2 AIFM1 KRT4 RCN2 NIPSNAP2 DLD RPS23 TUBB KRT17 RPL13 SLC25A5 SQSTM1 YWHAB ACTB RTCB IGF2BP3 FTSJ3
CRKL RAB33B CUL3 ATP5F1A WDR45B H2BC21 RPS19 RPL5 RAB1A PTBP1 SPTAN1 PSMB1 PABPC4 MYH9 AGO2 ALDOC RPN1 SNRPB PRKCI PDIA3 RPLP2 CBR3 ILF2 FLNA PCBD1
TCP1 SNRNP70 HADHB RPL19 HNRNPA2B1 KRT6B HACD3 ATP5PO TF RUVBL2 NBR1 CCT8 PABPC1 KRT14 ENO2 ATP5F1B RBMXL2 GAPDH PRKDC FLNB LETM2 JUP RPL30 VIM RPL13A
CSTB PRMT5 PRSS1 BCKDHA HSP90AB1 TIA1 RPS18 DDX3X PPP2CA RPS24 SEC24B FLCN ENO1 HSP90AA1 TIMM50 GABARAPL1 SRSF1 PHGDH RPS9 EEF1G CLIC1 SYNCRIP RPS14 RPL7A H1-2
RPS13 CTSK PRDX3 NEDD4 PSMB2 SNRPG ALDH2 FNIP1 MCM3 RPL15 RO60 KRT16 NUDT21 ANK2 PRDX4 WDR11 RPLP0 GART PRPF39 ALDH3A2 CTSB IGHM RPL18 ELANE RPL12
RBBP4 CYP4Z2P KARS1 TNRC6B HNRNPH3 RPS6 LGALS7B RPS16 DDX21 KRT75 HSPD1 PRDX2 KHSRP HSP90B1 CANX HNRNPDL SEC23A SNRPD1 SRRT TRIM21 PRMT1 RPS20 SNRPD2 RPL23A RPS7
SRP14 LSM2 HNRNPH2 ACOX1 CDK4 TIAL1 NUP214 SSB QPCT DOK1 CLTCL1 KRT24 RPL14 GSTP1 DSC2 FLG2 PRPF38B RPL4 PDIA6 HNRNPK NACA XRCC6 NIF3L1 RPL24 RPL6
PKM MYL6 EZR HSPA1L KYAT3 DDX17 TRAP1 RBBP6 EXOSC9 VDAC2 DLAT MDH2 DUT S100A11 RANBP6 TENM3 RDX PSMB5 AHCY LYAR SFPQ G3BP1 SAMHD1 HPRT1 PPP2R2B
CAD C1QBP HADHA TUBB4B HNRNPF YAE1 HSPH1 RPS4X HSD17B4 H1-10 HNRNPR YWHAE WDR77 GFAP CALR FUS ACTBL2 POF1B RPS8 HNRNPAB EPPK1 CDC5L PAICS GRWD1 ACTN1
IGHG2 NME1 U2SURP GABARAPL2 RBM34 ILF3 CPSF6 POLR2A SDHB EIF5A SERPINB2 DSG1 ATG4B DDB1 SSR4 HNRNPA1 CCT3 ANXA7 PCBP1 C18orf32 RBM14 H4C6 SERPINB4 KRT6C DNAJC10
TMED10 PLOD1 SSBP1 SERPINB3 KRT10 RPS10 PLOD3 PKP1 LDHA TUBA1C MOV10 KBTBD6 HSPA4 ECH1 SRSF3 SRSF5 VTN COXFA4 KRT5 HSPA5 EWSR1 SNRNP200 TUBA4A KRT1 HNRNPC
HSPE1 KRT76 GYS1 HNRNPD BUB3 WBP2 PPP2R1A HNRNPH1 TUBB1 RCBTB1 HSPA1B PLG NUCLEOLIN PGK1 TBC1D2B EIF4A1 GTF2I KRT6A MIF AGL PSMC3 RPL8 LMNA RPS3 CALML5
CTPS1 ANXA2 ATP5F1C CYP2C8 NEK9 HNRNPUL1 TEX10 ALYREF TGM1 RPL21 PRDX6 ACADM PRDX1 LGMN RBM39 RPL36 FASN SF3B3 EFTUD2 CTSA TAGLN2 PHB1 MCM5 DNAJB1 KRT13
S100A16 RPTN CCT2 NPM1 YWHAZ KRT77 TOP1 CLTC

Gene list: SERPINB13
serpin peptidase inhibitor, clade B (ovalbumin), member 13.  (NCBI Entrez Gene Database, 5275)
Link: http://www.ncbi.nlm.nih.gov/gene/5275
